# GOBP_RESPONSE_TO_CAMPTOTHECIN

Organism: Mus musculus
Source: MSigDB 2026.2.Mm, GO biological process

response to camptothecin

Members (6):
Blm Fancb Nedd8 Rad51 Recql5 Spidr

Exact source: GO:1901563
